Organism: Mus musculus
Source: TransmiR v3, literature

Activated microRNAs (1):
- mmu-mir-125b: PMID 24336079

Transcription factor: Tnf (tumor necrosis factor)
